PHRF1 (Homo sapiens): relations recorded in curated interaction databases

PHRF1 interacts with AATF (BioGRID) [PMID 31363146]; ACIN1 (BioGRID) [PMID 32460013]; AGPAT2 (BioGRID) [PMID 21988832]; ARGLU1 (IntAct) [PMID 30698747]; BCLAF1 (BioGRID) [PMID 32460013]; CD44 (IntAct/BioGRID) [PMID 26496610]; COPS5 (IntAct/BioGRID) [PMID 21145461]; CSNK2A1 (BioGRID) [PMID 32460013, 33961781]; CSNK2A2 (IntAct/BioGRID) [PMID 26186194, 28514442, 32460013, 33961781]; CSNK2B (BioGRID) [PMID 21988832, 32460013, 33961781]; CUL7 (BioGRID) [PMID 31343991]; DDX23 (BioGRID) [PMID 34079125]; DHX8 (BioGRID) [PMID 34079125]; DLST (IntAct/BioGRID) [PMID 29128334]; ERH (BioGRID) [PMID 32460013]; ESR1 (IntAct/BioGRID) [PMID 31527615]; ESR2 (BioGRID) [PMID 29509190]; EWSR1 (BioGRID) [PMID 24999758]; GPN1 (BioGRID) [PMID 32460013]; H1-2 (IntAct/BioGRID) [PMID 30021884]; H3-4 (BioGRID) [PMID 25855964]; H4C1 (BioGRID) [PMID 30804502]; H4C11 (BioGRID) [PMID 30804502]; H4C12 (BioGRID) [PMID 30804502]; H4C13 (BioGRID) [PMID 30804502].
PHRF1 interacts with H4C14 (BioGRID) [PMID 30804502]; H4C15 (BioGRID) [PMID 30804502]; H4C16 (BioGRID) [PMID 30804502]; H4C2 (BioGRID) [PMID 30804502]; H4C3 (BioGRID) [PMID 30804502]; H4C4 (BioGRID) [PMID 30804502]; H4C5 (BioGRID) [PMID 30804502]; H4C6 (BioGRID) [PMID 30804502]; H4C8 (BioGRID) [PMID 30804502]; H4C9 (BioGRID) [PMID 30804502]; JMJD6 (IntAct/BioGRID) [PMID 21555454, 28514442, 33961781]; KIF21A (IntAct/BioGRID) [PMID 26496610]; KTN1 (IntAct/BioGRID) [PMID 30021884]; LATS1 (BioGRID) [PMID 35941108]; LIN28A (IntAct) [PMID 34816099]; MYZAP (BioGRID) [PMID 32460013]; NBN (BioGRID) [PMID 25855964]; NLRP3 (IntAct/BioGRID) [PMID 26496610]; NUP43 (BioGRID) [PMID 37689310]; POLR2A (BioGRID) [PMID 32460013, 32730336]; POLR2B (BioGRID) [PMID 32460013]; POLR2C (BioGRID) [PMID 32460013]; POLR2D (BioGRID) [PMID 32460013]; POLR2E (BioGRID) [PMID 32460013]; POLR2G (BioGRID) [PMID 32460013].
PHRF1 interacts with POLR2H (BioGRID) [PMID 32460013]; POLR2I (BioGRID) [PMID 32460013]; POLR2J (BioGRID) [PMID 32460013, 33961781]; POLR2L (BioGRID) [PMID 32460013]; POLR2M (BioGRID) [PMID 32460013]; PPP1CA (IntAct/BioGRID) [PMID 19389623]; PRPF19 (BioGRID) [PMID 32460013]; RIGI (BioGRID) [PMID 32513696]; RNGTT (BioGRID) [PMID 29395067]; RPAP2 (BioGRID) [PMID 32460013]; RPRD1A (BioGRID) [PMID 32460013]; RPRD1B (BioGRID) [PMID 32460013]; RPRD2 (BioGRID) [PMID 32460013]; SAP18 (BioGRID) [PMID 33961781]; SCAF1 (BioGRID) [PMID 32460013]; SIRT7 (BioGRID) [PMID 22586326]; SNIP1 (BioGRID) [PMID 30404004]; SNRNP40 (BioGRID) [PMID 37689310]; SP100 (BioGRID) [PMID 31753913]; SRSF6 (BioGRID) [PMID 33961781]; SUPT6H (BioGRID) [PMID 32460013]; THRAP3 (BioGRID) [PMID 32460013]; UBE2D2 (BioGRID) [PMID 29643511]; VIRMA (BioGRID) [PMID 29507755]; XRCC5 (BioGRID) [PMID 25855964].
PHRF1 interacts with XRCC6 (BioGRID) [PMID 25855964]; ZRANB1 (BioGRID) [PMID 35944360].